Organism: Mus musculus
Source: Enrichr library MGI Mammalian Phenotype Level 4 2024
Set type: genes associated with a phenotype
Resource: http://www.informatics.jax.org/

Genes (26):
Abcg2, Atl1, Atp2c1, Ccpg1, Cert1, Chmp2b, Col1a1, Col8a2, Copg1, Dnajb9, Fkbp10, Fyco1, Gdap1, Grn, Lman1, Magi2, Muc2, P4ha1, Plp2, Reep1, Sidt2, Tardbp, Tlr2, Trip11, Umod,
Vcp

Gene list: Abnormal Endoplasmic Reticulum Morphology MP:0009378
